Organism: Homo sapiens
Source: Orphanet rare diseases and associated genes

Associated genes (1):
- PDHB: disease-causing germline mutation(s), PMID:15138885

Disease: Pyruvate dehydrogenase E1-beta deficiency
Pyruvate dehydrogenase E1-beta deficiency is an extremely rare form of pyruvate dehydrogenase deficiency (PDHD) characterized by severe lactic acidosis, developmental delay and hypotonia.
Identifier: ORPHA:255138
Parent terms: is a Pyruvate dehydrogenase deficiency
